# PMC2774277-pone.0007856.s004.xls-UP E10-E14-Unnamed 2

Organism: Homo sapiens
Source: Enrichr library Rummagene signatures
Set type: gene sets mined from supplementary tables of open-access papers
Resource: https://rummagene.com/

Labelled up (91):
JAM2, ST6GAL1, GGT3P, PTGS2, AGR2, SLC6A6, SLC17A9, WNT5A, TUFT1, CABLES1, CLEC3B, VAV3, SULT1B1, ARHGEF3, NET1, TUBD1, LMO7, COL17A1, TAPBP, ANXA8L1, GPR87, EVPL, CA2, LGALS3, ANXA8,
EPS8L2, GGTLC2, GGTLC1, GGT1, P2RY6, MASP2, POF1B, TNS1, LAMB2, GSN, ATP13A4, PANX3, S100A9, KRT23, APBB1IP, WFDC2, FKBP5, B2M, CLDN3, RGS4, PPL, TGM4, MAL2, LOXL1, KRT15,
NEU2, ARRDC2, TSC22D3, C1QB, TMEM229B, LHFPL5, KRT14, FOXG1, TOR4A, AMOT, GGTLC3, GPRC5A, GOLPH3L, MMP3, CAMP, TMEM51, ELF3, TM6SF1, TSPAN1, CTSS, COL4A2, SEMA3D, ANXA1, TMBIM1, ANO1,
HEPH, CD74, FA2H, CAVIN1, SIL1, PDCD4, GGT2P, COL14A1, HOPX, C1QC, C3, ATIC, UBTD1, LAD1, RTN1, VEGFD

Study: PMC2774277
